Set: Synaptic vesicle
Species: Homo sapiens
Database: Enrichr library Jensen COMPARTMENTS
Set type: proteins located in a subcellular compartment
Resource: http://compartments.jensenlab.org/

Genes (122):
SV2B SLC18A2 SYT6 PPT1 SLC18A3 SYN1 TRIM9 SEPTIN6 SYT7 SLC18A1 DNM1L STX1A LAMP1 SYT11 STON2 SYT2 DGKI SLC32A1 GABRA2 SNCAIP DNM1 DTNBP1 RAB3C ICA1 RAB8A
HAP1 SEMA4C PI4K2A VDAC2 DNAJC5 GRIA1 TMEM163 DDC RAB3A STXBP5 CLCN3 SLC30A3 CDK16 TRAPPC4 GAD2 HCRT SNCA ABCC8 APBA2 GRIN2A CBARP TH MFF SV2A SYT4
SV2C SYNGR1 PTPRN2 BCL2L1 DMXL2 SVOP CTTNBP2 STX3 STX19 GRIN1 TPRG1L CLN3 MT3 LGI3 SCAMP5 GIPC1 TOR1A DRD2 VDAC1 APBA1 TMEM230 STX2 DLG4 SNAP25 SLC40A1
AMPH MTMR2 SLC17A5 RAB3B DOC2A SYT12 SYNGR3 DISC1 ATP6V0D1 SLC2A8 COPS4 COPS5 NDEL1 VAMP1 SNAPIN SYT9 STX11 SYNGR2 RAB5A RABAC1 VTI1A SYNGR4 SYT5 STX1B STX4
SEPTIN5 SLC6A17 SYN3 SYPL2 SLC17A7 VTI1B RAB11B SYP SYNPR OTOF SLC17A6 ZNRF1 SYT1 WDR7 RPH3A KCNK9 BRSK1 SLC17A8 VAMP2 MME SYPL1 LRRK2
